Organism: Danio rerio
Source: Gene Ontology annotations
Aspect: cellular component
Evidence codes: NAS non-traceable author statement

Genes annotated directly (3):
- plk4 (polo-like kinase 4 (Drosophila)): part of, NAS PMID:24997597
- sass6 (SAS-6 centriolar assembly protein): part of, NAS PMID:22020124
- stil (STIL centriolar assembly protein): part of, NAS PMID:22020124

GO term: procentriole replication complex
A protein complex that acts as a chaperone or scaffold for centriolar proteins during the maturation of the procentriole. Some of its members may become integrated into the growing centriole. Examples are the CPAP(CENPJ)-STIL complex, CEP192-PLK4 complex or CEP152-PLK4 complex in vertebrates.
Identifier: GO:0120099
Parent terms: is a protein-containing complex; part of cytoplasm
